negative regulation of mitotic chromosome condensation
Gallus gallus, Gene Ontology annotations

Any process that stops, prevents or reduces the frequency, rate or extent of mitotic chromosome condensation.

Identifier: GO:1905213
Parent terms: is a negative regulation of cell cycle process; is a negative regulation of chromosome condensation; is a regulation of mitotic chromosome condensation
Regulates: negatively regulates mitotic chromosome condensation
Aspect: biological process
Evidence codes: IEA electronic annotation

Genes annotated directly (2):
- BAZ1B (bromodomain adjacent to zinc finger domain 1B): involved in, IEA
- SMARCA5 (SWI/SNF related, matrix associated, actin dependent regulator of chromatin, subfamily a, member 5): involved in, IEA
